ZNF574 (zinc finger protein 574)
Homo sapiens, ChEA3 tissue library, all tissues

Content: genes co-expressed with the factor in samples of this tissue

Co-expressed genes (300):
ZNF239 MAF1 HDGFL1 PPRC1 DMRTB1 MIF MAP1S NPW GEMIN4 CCDC97 POLD1 PABPN1L WDR18 NME4 SNRPB IMP3 DYNC2I2 MYC ZP4 POP7 KHDC3L C6orf52 SMARCB1 NLRP13 DNMT1
NLRP4 WDR24 ZAR1L SSNA1 FADD TUBBP5 RBM42 ACTL8 RNF126 HPDL EGFL7 SLC39A3 GRWD1 PTBP1 DDX28 FAM53A TSSC4 RBM14 ADRM1 PKMYT1 ARMC6 MCM5 FOXR1 MAEL SLX1A
CTDP1 PPAN SNRPA PUF60 TUBB7P JPT1 TUBB8P7 NLRP9 SGTA PARL DHX30 LYPLA2 MRPL4 DDX4 RNPS1 RP5-1028K7.3 HSF1 EGLN2 MRPL12 PRPF31 HGS MEN1 ZC3H3 MCAT CHERP
EZHIP CPTP TMEM160 H1-8 SCAND1 MRPS2 YIF1B GDF9 BOD1 FIGLA TUBB8P10 FARSA TUBB8B SOX15 RPUSD2 REXO1 CCNB3 PHF13 LKAAEAR1 SF3A2 NOC4L TRIM28 SF3B4 DUS3L BRAT1
HSPBP1 NLRP5 PCBP1 STAG3 ZFP36L2 PDCD2L MKRN6P ZP2 PFKL EOLA2 MACROD1 SIVA1 CLPP TUBB8 RP11-409C19.2 GET4 NPM3 INTS5 KPNA7 ACCSL PPP2R1A KHDC1L TRMT61A SLC25A6 FPGS
FXN TOMM40 CCDC86 LRRC14 YDJC SRSF2 C1QBP PRMT5 TUBB8P4 TBL3 MAD2L2 RAVER1 PADI6 MRPL37 CHAF1A NLRP11 MSRA ZBTB45 ZNF628 WDR5 PPP4C TMEM201 DDX49 RNF4 RP11-88I21.1
PROSER1 SLBP TEAD4 PRCC GTF3C5 PRMT1 NUBP2 ZP3 SPPL2B CHMP1A FAM228A COPE TLE6 NT5C OOEP EMID1 DDX39A YTHDF2 MEPCE TUFM RPL8 VPS18 PDF ZNF593 BYSL
FAAP100 SLC6A5 TRIM6-TRIM34 SNAPC2 NAA10 SDHAF1 IRF2BP1 RMI2 NELFA MZT2B NOP2 CFAP58 TACC3 TUBB8P9 HASPIN SCAP THAP11 MED16 ZNHIT2 OR8G5 SRSF9 NCLN SHARPIN KATNB1 DGCR6L
E2F4 NARF GPR39 MRPS26 GEMIN5 C11orf40 IFRD2 ZNF346 SRM ZNF581 TECTA MCM2 AURKC CCDC85B CCNF NUP62 THOP1 MYBL2 RANGAP1 FAM89B ISYNA1 ERCC6L IQCB1 TENT5B ZAR1
CLP1 H3P6 RALY KEAP1 CCDC124 SMPD4 NHP2 ELAC2 TCL1A DCLRE1B CDT1 BCKDK LSM4 RNASEH2C NLRX1 NT5C3B GPS1 DDX54 ISOC2 GADD45GIP1 NUDC GET3 PRAMEF18 TICRR NSUN5
HSF2BP PMPCA RBM46 XRCC1 SUPT20HL2 MAJIN ZFPL1 PIM3 H2AX SIGMAR1 PCP4L1 NDUFB11 EIF3C RUVBL2 MRPS34 RPL18 WDR4 SCYL1 POLRMT EIF5A MYBBP1A E2F1 ADAD1 PNLDC1 SLC52A2
CCDC102A RRP9 DHX37 SOX30 SLC25A44 DDX56 HNRNPAB KLHDC3 MRPL28 TRABD BMP15 TWNK BRDT KLF16 EIF4ENIF1 PPP1R10 UNG RP11-288K12.1 ZNF703 THAP7 NTHL1 PHF7 SLC25A11 ALG12 RPS5
